Organism: Xenopus laevis
Source: Alliance of Genome Resources disease annotations
Evidence codes: IEA electronic annotation

Associated genes (1):
- wrap53.L (WD repeat containing, antisense to TP53 L homeolog): marker via orthology, IEA based on WRAP53 (Hsa)

Disease: glottis squamous cell carcinoma
A squamous cell carcinoma that is located in the glottis.
Identifier: DOID:7031
Synonyms: epidermoid carcinoma of the glottis; squamous cell carcinoma of glottis
Parent terms: is a glottis carcinoma; is a Aerodigestive Tract Squamous Cell Carcinoma
